GO term: proton-transporting two-sector ATPase complex, proton-transporting domain
Species: Bos taurus
Database: Gene Ontology annotations
Description: A protein complex that forms part of a proton-transporting two-sector ATPase complex and carries out proton transport across a membrane. The proton-transporting domain (F0, V0, or A0) includes integral and peripheral membrane proteins.
Identifier: GO:0033177
Parent terms: is a membrane protein complex; part of proton-transporting two-sector ATPase complex
Child terms with annotated genes: proton-transporting V-type ATPase, V0 domain (13)
Aspect: cellular component
Evidence codes: IEA electronic annotation

Genes annotated directly: part of, IEA (6):
LOC101906916, ATP6V0C, ATP5MC3, ATP5MC1, ATP6V0B, ATP5MC2

Further genes annotated to more specific terms (11):
ATP6V0A1, ATP6V0D1, ATP6V0A2, RNASEK, LOC101905465, ATP6AP2, ATP6V0A4, ATP6V0E2, ATP6V0E1, ATP6V0D2, TCIRG1
